Pathway: phosphatidylinositol 3-kinase-Akt signaling pathway
Species: Mus musculus
Database: Rat Genome Database Pathway Ontology annotations
Description: The phosphatidylinositol 3-kinase-Akt signaling pathway, involving PI3K class I enzymes, particularly class IA, controls various processes such as cell growth, proliferation and survival. Class IA enzymes couple to receptor tyrosine kinases or their adaptors; class IB couple to G-protein-coupled receptors mainly via Galphai. Members of the Akt family of protein kinases are activated downstream of class I PI3Ks and collectively (Akt1, 2, and 3) phosphorylate more than 70 cytoplasmic and nuclear substrates. Deregulation of the pathway has been linked to various forms of cancer.
Identifier: PW:0000232
Parent terms: is a phosphatidylinositol 3-kinase class I signaling pathway; is a serine/threonine-specific kinase mediated signaling pathway
Child terms with annotated genes: altered phosphatidylinositol 3-kinase-Akt signaling pathway (5)
Evidence codes: IEP expression pattern; IMP mutant phenotype; ISO sequence orthology

Genes annotated directly (28):
- Ppp2r1b (protein phosphatase 2, regulatory subunit A, beta): ISO PMID:23454242
- Pik3r1 (phosphoinositide-3-kinase regulatory subunit 1): ISO PMID:17641274
- Vegfa (vascular endothelial growth factor A): ISO PMID:17272396
- Akt3 (Akt serine/threonine kinase 3): ISO from PID; ISO PMID:17641274
- Insr (insulin receptor): ISO PMID:25352008; ISO PMID:29896241
- Ppp2r2a (protein phosphatase 2, regulatory subunit B, alpha): ISO PMID:23454242
- Akt2 (Akt serine/threonine kinase 2): ISO from PID; ISO PMID:17641274
- Ckb (creatine kinase, brain): ISO PMID:17272396
- Inppl1 (inositol polyphosphate phosphatase-like 1): ISO PMID:17371235
- Phlpp2 (PH domain and leucine rich repeat protein phosphatase 2): ISO PMID:24794538
- Pik3cg (phosphatidylinositol-4,5-bisphosphate 3-kinase catalytic subunit gamma): IEP PMID:29666415; IMP PMID:21665152; ISO PMID:29323718
- Akt1 (Akt serine/threonine kinase 1): IMP PMID:37951850; ISO from PID; ISO PMID:12084817; 4 more
- Inpp5d (inositol polyphosphate-5-phosphatase D): ISO PMID:17371235
- Pdpk1 (3-phosphoinositide dependent protein kinase 1): ISO from PID; ISO PMID:17641274
- Pik3cd (phosphatidylinositol-4,5-bisphosphate 3-kinase catalytic subunit delta): IMP PMID:26311905; IMP PMID:29893841; ISO PMID:17641274
- Pik3r3 (phosphoinositide-3-kinase regulatory subunit 3): ISO PMID:17641274
- Pten (phosphatase and tensin homolog): ISO PMID:17641274; ISO PMID:27188433
- Pik3ca (phosphatidylinositol-4,5-bisphosphate 3-kinase catalytic subunit alpha): ISO PMID:17641274; ISO PMID:27188433
- Ppp2r1a (protein phosphatase 2, regulatory subunit A, alpha): ISO PMID:23454242
- Pik3cb (phosphatidylinositol-4,5-bisphosphate 3-kinase catalytic subunit beta): ISO PMID:17641274
- Phlpp1 (PH domain and leucine rich repeat protein phosphatase 1): ISO PMID:24794538
- Pgr (progesterone receptor): ISO PMID:17272396
- Ppp2ca (protein phosphatase 2 (formerly 2A), catalytic subunit, alpha isoform): ISO PMID:23454242
- Hif1a (hypoxia inducible factor 1, alpha subunit): ISO PMID:17272396
- Sp1 (trans-acting transcription factor 1): ISO PMID:17272396
- Pik3r2 (phosphoinositide-3-kinase regulatory subunit 2): ISO PMID:17641274
- Esr1 (estrogen receptor 1 (alpha)): ISO PMID:17272396
- Ppp2cb (protein phosphatase 2 (formerly 2A), catalytic subunit, beta isoform): ISO PMID:23454242

Genes annotated directly: ISO from PID (30):
Casp9, Ywhae, Ywhab, Ywhag, Map3k5, Gsk3a, Prkdc, Slc2a4, Kpna1, Ywhah, Rictor, Raf1, Mapkap1, Tbc1d4, Mlst8, Bad, Hsp90aa1, Gsk3b, Sfn, Foxo4, Cdkn1b, Ywhaq, Foxo1, Mtor, Src,
Ywhaz, Prkaca, Cdkn1a, Foxo3, Chuk
